Organism: Homo sapiens
Source: Enrichr library Transcription Factor PPIs
Set type: proteins that physically interact with the named protein or belong to its complex

Genes (9):
- CTNNB1 (catenin beta 1)
- HDAC3 (histone deacetylase 3)
- XAB2 (XPA binding protein 2)
- CTBP1 (C-terminal binding protein 1)
- SPECC1L (sperm antigen with calponin homology and coiled-coil domains 1 like)
- GPSM2 (G protein signaling modulator 2)
- WNK1 (WNK lysine deficient protein kinase 1)
- CPSF1 (cleavage and polyadenylation specific factor 1)
- RBFOX2 (RNA binding fox-1 homolog 2)

Set: GLIS2
